Organism: Homo sapiens
Source: SignatureDB (Staudt laboratory)

Genes (17):
CCND2, CCT8, CD72, CD83, CRISP3, EGR1, EGR2, GFI1, LCK, MEF2C, NAB2, NRGN, PCP4, SATB1, TGIF1, TOMM40, UBE2H

Set: B CELL UP ANERGY
